Organism: Mus musculus
Source: miEAA, miRTarBase mature

microRNAs (19):
- mmu-miR-1199-5p
- mmu-miR-1839-5p
- mmu-miR-1896
- mmu-miR-1928
- mmu-miR-221-3p
- mmu-miR-222-3p
- mmu-miR-298-5p
- mmu-miR-323-3p
- mmu-miR-329-3p
- mmu-miR-362-3p
- mmu-miR-466f-3p
- mmu-miR-466i-3p
- mmu-miR-466m-3p
- mmu-miR-466o-3p
- mmu-miR-467f
- mmu-miR-5123
- mmu-miR-5135
- mmu-miR-665-3p
- mmu-miR-709

microRNA set: Azi2
